Organism: Caenorhabditis elegans
Source: WormEnrichr library Phenotypes WormBase 2018
Set type: genes associated with a phenotype

Genes (10):
- mtl-1 (Metallothionein-1)
- lys-2 (Lysozyme-like protein 2)
- lys-4 (LYSozyme)
- lec-9 (Galectin)
- glb-5 (Globin domain-containing protein)
- lys-10 (LYSozyme)
- lbp-5 (Fatty acid-binding protein homolog 5)
- cyp-35A2 (CYtochrome P450 family)
- asp-6 (Aspartic protease 6)
- glr-1 (Glutamate receptor 1)

Set: organism environmental stimulus response variant WBPhenotype:0000738
